Organism: Homo sapiens
Source: Harmonizome dataset Pathway Commons Protein-Protein Interactions
Set type: interacting protein
Association: protein-protein associations from low-throughput or high-throughput protein-protein interaction data
Measurement: association by data aggregation

Genes (3):
- DSTN (destrin, actin depolymerizing factor)
- SORD (sorbitol dehydrogenase)
- UBC (ubiquitin C)

Set: PIEZO1
piezo-type mechanosensitive ion channel component 1. Piezos are large transmembrane proteins conserved among various species, all having between 24 and 36 predicted transmembrane domains. 'Piezo' comes from the Greek 'piesi,' meaning 'pressure.' The FAM38A gene encodes PIEZO1, a protein that induces mechanically activated (MA) currents in various cell types (Coste et al., 2010 [PubMed 20813920]).[supplied by OMIM, Nov 2010] (NCBI Entrez Gene Database, 9780)
Link: http://www.ncbi.nlm.nih.gov/gene/9780
